QAY243
Homo sapiens, Probes & Drugs

Targets (5):
- NGFG: biochemical pActivity 5.63
- PLG (plasminogen): biochemical pActivity 4.9
- PRSS1 (serine protease 1): biochemical pActivity 7.26
- TMPRSS15 (transmembrane serine protease 15): inhibitor; covalent
- TMPRSS2 (transmembrane serine protease 2): biochemical pActivity 7.16
